Mlxipl (MLX interacting protein-like)
Mus musculus, ChIP-Atlas target genes

Method: ChIP-seq peaks within 1 kb of the transcription start site, averaged over public experiments; at most 1,000 genes are listed

Genes ranked by mean peak score (1000):
Odad4 Ddhd2 C1rl Mlxipl Txnip Klf11 Tkfc Pdhb Glul Klf10 Gapdh Ppp1r3c Trim65 Arrdc4 Map2k4 Pklr Lmbrd1 Zfp146 Ralgapa2 Top1 Irf6 Atf3 Laptm4a Prdx3 Vgll4
Sos1 F3 Rmnd5a Cct8 Ddb1 Srd5a1 Nsun2 Nme6 Ahsg Thumpd3 Nampt Zc3h15 Tsnax Cisd3 Csde1 Elovl6 Parp2 Ptpmt1 Smoc1 Rpia Sephs2 Fbxl20 Rorc Prxl2a Lima1
Dhrs7 Ran Eif6 Mid1ip1 Snx8 Rnase4 Ang Spry1 Lipt1 Eef2k Lipg Pank1 Tm6sf2 Slc35a4 Apbb3 Bhlhe40 Pcid2 Cul4a Eif4g1 Thsd1 Angptl8 Gm12500 Ampd2 Shpk Ctns
Coq8a Zfp292 Ppp1r3b Mxd4 Taok3 Rfx5 Rad50 Gadd45g Nfe2l2 Hspa9 Xpot Cstf1 Aurka Pbld1 Trak1 Fhip1b Wwc2 Rras Tnk2 Slc39a6 Elp2 Slc26a1 Egln3 Cdc42 Gid4
Fasn Mbd3 Ints7 Dtl Aqp4 Rnh1 Jade2 Ca14 Sec24a Vkorc1l1 Tnfaip8l1 Cyp2e1 Klf15 Dapk2 Prodh Zhx1 Atf7 Necap1 Slc2a4 Ube2q1 Mup21 Camsap2 Ropn1l Slc25a47 Adprh
Idh1 Opa3 Zc2hc1c Acyp1 Rnf39 Xpo7 Tomm20 Hsf4 Cited2 Gys2 Bsg Mob3c Zbtb39 Pcx Usp36 Gtf3a Pikfyve 1810055G02Rik Nudt19 Zfp141 Crkl Polr3k Map4 Chdh Hes1
Mknk1 Ddo Usp28 Hoga1 Gcnt2 Tbc1d24 Itprid2 Sfxn5 Bahcc1 Rpp14 Htd2 Glrx3 Pip4p1 Slc25a48 Pla2g6 G6pc1 Pcgf5 Ldha Il4ra Itgb5 Saysd1 Usp20 BC005624 Nars1 Snx10
Zfp12 Spag4 Pts Bbox1 Arrb2 Ciart Rabgap1l Meiosin Lap3 Tmcc1 Top3a Smcr8 Hacl2 Cxcl1 Stom Ifitm3 Dyrk1a Rnd2 Pdk1 Hgsnat Tbc1d2 Slc25a13 Fcho2 Rnf149 Pacsin2
Gmfb Arhgap29 Ctdp1 Abhd14b Abhd14a Dhrs11 Sub1 Gstp3 Rab11fip1 Tyw1 Sbds Slc60a2b Rgs16 Senp5 Ccno Msra Vinac1 Ttl Iqch Aagab Slc17a4 Paqr9 Ttc13 Arv1 Golga3
Eid1 Creb1 Crocc Fam124a Gchfr Ern1 Eloa Lsm1 Bag4 Kdsr Wdr36 Repin1 Fam47e Pigs Ankrd28 U2af1 Mllt1 Imp4 Vma22 Jade1 Mob3a Izumo4 Plin2 Zbtb40 Iqgap2
Asmt Slc25a22 Rpl15 Nkiras1 Acsf2 Cand1 Mfsd1 Rnf34 Ilrun Mtrr Fastkd3 Esrra Nphp3 Usp8 Clmb Gckr Commd10 Kif16b Stat2 Man2b2 Galm Pipox Dlat Hspa8 Fgf21
Alg6 Ap1ar Albfm1 Gpatch8 Snai3 Tmem50a Mllt10 Ndufaf4 Pdp2 Hbp1 Ldah Syne4 Trim11 Aacs Slc19a1 Nr0b2 Mcph1 Elovl5 Ptrhd1 Cenpo Pbrm1 Ppm1a Nat8f2 Hal Gprc5c
Mydgf Rpl13a Foxn2 Gtf2ird2 Pex10 Mrps2 Vps26c Mafk Clcn3 Tnfrsf19 Adap2 Adck5 Mtarc2 Ube3d Adgra3 Irak1bp1 Exoc6 Asb7 Pemt Hnf1a Ppp1r14b Zbtb12 Slc20a1 Nolc1 Elp6
Sun3 Gm11992 Mpzl2 Snupn Tbl1xr1 Camk1d Dbi 3110009E18Rik Lrrc51 Acadvl Dhx37 Qdpr Xylb Dph7 Dyrk1b Ell Cd47 Csnk1a1 Slc5a6 Atraid Entpd5 Cpeb2 Bub1b Serpinc1 Tbc1d14
Cep295 Map3k5 D2hgdh Zc3h8 Cfap298 Crebl2 Tmem97 Eef2kmt Gcat Upb1 Clmn Mt1 B3galnt2 Bbof1 Msl2 Cmtm4 Tpt1 Ankle1 Nucleolin Cyp20a1 Usp53 Taf1c Slc25a36 Gnpnat1 Oplah
Ube2ql1 F10 Cnnm2 Avpi1 Nabp1 Cdca4 Ostf1 Nmrk1 Gsta1 Arfgap2 Ccdc107 Triap1 Gatc Serf2 Hilpda Cdkn1b Uqcc6 Ttc7b Scamp3 Srrm1 Cdk20 Map1lc3b Med20 Gm20517 Bysl
Slc19a2 Foxq1 Mef2a Ttpa Tmem185b Leap2 Stt3b Ppp4r2 Tuba1c Setd4 Irgq Napa Cul3 Cdk7 Tsr1 Sgsm2 Khdrbs1 Tmem186 Pmm2 Retreg2 Cnppd1 Gstm5 Hps5 Gtf2h1 Nfxl1
Dcp2 Large1 Zfp639 Csrnp2 Edf1 Bloc1s5 Lcorl Naa50 Pnpla3 Zmym6 Slc66a2 Crtc1 Tdrd3 Cyth1 Fcna Dhx33 Sco1 Adprm Mbnl1 Zmym5 Lyrm4 Fars2 Aktip Prkcsh Odad3
Arrdc1 Zfp688 Mrpl30 Mitd1 Vdac1 Sugt1 Bcl2l13 Zbtb8os Rbbp4 Cdk18 Ppib Ccdc9 Cbr4 Nos1ap Gng12 Napb Ddx59 Btbd9 Tmem192 Riok2 Capn10 Fhit Gm10509 Gtpbp6 Med17
Serpina6 Dcakd Pabpn1 Psme3 Etfbkmt Atp6v1c1 Kmt2b Bax Rpl23 Snap29 Pi4ka Trpm7 Pcyt2 Kif15 1110059G10Rik Anxa7 Pfkfb3 Slc43a2 Ap2a2 Fam177a2 Fam177a Inf2 Peli1 Eif2s1 Atp6v1d
Slc26a11 Sgsh Rpp38 Zbtb7b Ddx3x Polg Sc5d Pwp1 Cc2d1b Ap1m1 Mien1 Ilf3 Ifrd2 Asah1 Rps6ka4 Nek4 Atp7a Fn3k Dmac2 Ppp1r15b Proc Cul9 Rhobtb2 Pm20d2 Tmem33
Eif4e2 Rrn3 Lrrc73 Garre1 Epb41l2 Ino80 Ccdc38 Amdhd1 Brat1 Slc25a39 Slc61a1 Mat2a Erap1 Ipmk Lonp1 Catsperd Dnajb9 Cbfa2t2 C030006K11Rik Srfbp1 Cyp2c39 Asgr1 Pitpnb Irs2 Tmem39b
Fam90a1b Apoo Dnm3 Gbe1 Dll1 Zmym2 Gnb1l Acot4 Ptpa Crat Adissp Tecpr2 Cinp Tedc2 Plin5 Vma12 St3gal1 Poldip2 Ciao2b Ptp4a2 Apon E2f2 Ppm1l Alkbh5 AW549877
Nsfl1c Telo2 Phykpl Serinc1 Sspn Nek3 Ifnar2 Zdhhc5 Pfkl Plec Ak4 Acadm Eif4a1 Pdia5 Amdhd2 Pnrc1 Tmub2 Nedd1 9130401M01Rik Hnrnpf Pgpep1 Letmd1 Tatdn2 Wdr89 Rassf7
Rsad1 Thg1l Marveld1 Snrnp35 Mzt1 Bora C1qbp Tmem135 Mphosph10 Mcee Dimt1 Preb Use1 Shb Pgls Trnau1ap Tbc1d17 Akt1s1 Slc60a2a Dusp12 Iffo2 Scaf11 Rdh9 Hjurp A730008H23Rik
Skic8 Spring1 Rnft2 Naglu Zfp830 Cct6b Mbd1 H2-Q10 Rab17 Prmt5 Etfa Nktr Qtman Slc25a33 Miip L2hgdh Fv1 Dmac2l Knstrn Fra10ac1 Bhlhe41 Tbcel Zbtb43 Riox2 Tcte2
Afdn Tesk2 Slc26a2 Mapk8 Foxp2 Ptp4a1 Fkbp3 Acbd3 Atp6v1a Rbck1 Ppm1k Cdk5 Itfg2 Lrrc8a Morf4l1 Zmynd12 Ppcs Chsy1 Zfp706 BC003965 Tert Snx21 Tbc1d10a Nup50 Tcea2
A430005L14Rik Pcnx4 Frmd4a Pdcd2 Ndrg2 Senp8 Myo9a Pabpc1 Gcsh Gsta13 Mpv17l2 Unc50 Coa5 Trappc9 Cc2d1a Brme1 Fzd9 Upp2 Aqp8 Dtnbp1 Hpgd Rsph4a Ormdl3 Ift140 Lrp1
Chchd2l2 Ing3 Map2k2 Qtgal Urad Stxbp6 P2ry2 Mrpl54 Por Gtpbp2 Mindy2 Hgfac Vamp2 Atl3 Tnrc6c Ip6k1 Coa7 Ten1 Acox1 Snapc4 Pfn1 Fdft1 Timd2 Kdm4b Eif5
Prorp Nat10 Haao Mrpl49 Fau Sox12 Proser1 Nhlrc3 Immt Gfod2 Ptgfr Ndst2 Farsa Cmc1 Xkr8 Zfp46 Mettl8 Dcaf17 Pdss1 Atp7b Alg11 Ski Zxdc Dyrk2 Atf6b
Impact Thoc1 Cib4 Cry2 Smim7 Slc25a1 Vmac Ndufa11 Ccdc134 Ntmt1 Gfod1 Asph Timcc Castor1 Hsd17b7 Orai2 Ubac2 Syne3 Vhl Rbm14 Gm21992 Ldlrad3 Igf2r G6pc3 Cmtm8
Cped1 Tfdp1 Fam120b Alpl Acot1 Gstm4 Ptpn1 Wdr4 Vrk1 Mthfr Clcn6 Arf6 Adh5 Txndc5 Afg2a Nudt6 Tomt Lamtor1 Donson Acot12 Slc6a6 Zcwpw1 Mepce Nup62 Il4i1b
Atf5 Stt3a Cdc14b Mcfd2 Zbtb14 Zfp655 Lysmd4 Uspl1 Arsg Nfx1 Cnn3 Cks2 Tspan4 Got2 Ctsd Taf10 Esyt2 Usp16 Shld1 Hexa Kdelr2 Rell1 Ly6d Deptor Mars2
Lrba Ufsp2 Cfap96 Dot1l Naaladl2 Tsga10 Asap3 Dtymk Lamtor5 Clcn7 Pck1 Ogfod3 Hexd Sardh Morc3 Snrpa BC024978 Ccny Carm1 Tle6 Plekha1 Nopchap1 Surf6 Fer Slc25a29
Vps13a Ddx50 Abhd18 Top1mt Ppp1r10 Mrps18b Rassf6 Chaf1b Uso1 G3bp2 Ctsz Pex11g Cox19 Slc38a7 Spred2 Hccs Gm15246 Cyp51 Wipi2 Spidr Lztr1 Plpbp Usp49 Acy1 Pop7
Cfap20 Zfp335 Eef2 Xpnpep1 Osbpl2 Lss Tmem87b Slc25a11 Rnf167 Atp12a Epha1 Uroc1 Prdm15 Nras Arrdc2 Cep85 Dazap1 Abcf1 Oser1 Stard4 Mbtps1 Xpc Lsm3 Neurl2 Ctsa
Il6ra Yif1b Stmn1 Pofut2 Cd164 Smad1 Sft2d2 Rbbp6 Slc38a4 Gpd2 Cdt1 Rnf11 Apol9a Slc37a1 H3c6 Set Rpl37 Rnf145 Pmm1 Zgpat Arfrp1 Ubr5 Gpn3 Fam216a Fam162a
Mix23 Smim14 Akr1b7 Coq10b Pitrm1 Pex14 Per2 Nme2 Fyco1 Igtp Nab2 Tcta Rhoa Shmt1 Fgd4 Dolpp1 Net1 Gpd1l Ptges2 H2ac19 H2ac18 Dpy30 Mccc2 Chlsn Ppfia3
Odc1 Pes1 Hsd3b3 Tmem123 Ccnh Cers2 Mtch1 Mt2 Zdhhc12 Nup107 Atxn7l1 Rars2 Orc3 Cyp2d40 Cul5 Fam53b Echs1 Zfp513 Sh2d3c Bnip1 Ndrg1 Ap3m1 Adk Serpinb6a Ripk1
Ppif Tmem143 Syngr4 Miga2 Creb3l3 Rpl10a Traf2 Trmt13 Sertad3 Slc7a2 Mrm1 Map2k6 Faf1 Cutc Cox15 Sdf4 Foxred2 B3galt6 Timm10b Arfip2 Tfb2m Cnst Nt5dc3 Fpgs Rcbtb1
